# 3'-5'-exoribonuclease activity (GO:0000175)

Organism: Caenorhabditis elegans
Source: WormEnrichr library GO Molecular Function 2018
Set type: genes annotated to a Gene Ontology molecular function

Genes (14):
- C08B6.8 (Exonuclease domain-containing protein;putative oligoribonuclease)
- ccf-1 (CCR4-NOT transcription complex subunit 7)
- crn-4 (3'-5' exonuclease crn-4)
- dis-3 (putative exosome complex exonuclease RRP44)
- disl-2 (DIS3-like exonuclease 2)
- eri-1 (3'-5' exonuclease eri-1)
- M02B7.2 (Exonuclease domain-containing protein)
- mut-7 (Exonuclease mut-7)
- panl-2 (PolyA-specific ribonuclease subunit panl-2)
- panl-3 (PAN2-PAN3 deadenylation complex subunit PAN3)
- parn-1 (3'-5' exoribonuclease parn-1)
- parn-2 (Target of EGR1 protein 1)
- pnpt-1 (polyribonucleotide nucleotidyltransferase)
- R02D3.8 (Exonuclease domain-containing protein)
